Seckel syndrome 8
Xenopus laevis, Alliance of Genome Resources disease annotations

A Seckel syndrome that has material basis in homozygous mutation in the DNA2 gene on chromosome 10q21.

Identifier: DOID:0070009
Synonyms: SCKL8; Seckel syndrome type 8
Parent terms: is a Seckel syndrome
Evidence codes: IEA electronic annotation

Associated genes (1):
- dna2.S (DNA replication helicase/nuclease 2 S homeolog): implicated via orthology, IEA based on DNA2 (Hsa)
